# ligand-modulated transcription factor activity

Organism: Pseudomonas aeruginosa PAO1
Source: Gene Ontology annotations
Aspect: molecular function
Evidence codes: IBA biological aspect of ancestor

A DNA-binding transcription factor activity regulated by binding to a ligand and that modulates the transcription of specific genes and gene sets. Examples include the lac and trp repressors in E.coli and steroid hormone receptors.

Genes annotated directly (3):
- glmR (GlmR transcriptional regulator): enables, IBA
- glpR (glycerol-3-phosphate regulon repressor): enables, IBA
- PA1490 (transcriptional regulator): enables, IBA

Identifier: GO:0098531
Synonyms: direct ligand regulated sequence-specific DNA binding transcription factor activity; transcription factor activity, direct ligand regulated sequence-specific DNA binding
Parent terms: is a DNA-binding transcription factor activity
